Organism: Homo sapiens
Source: Enrichr library HuBMAP ASCTplusB augmented 2022
Set type: marker genes of a cell type
Resource: https://hubmapconsortium.github.io/ccf-asct-reporter/

Genes (102):
RP11-270B14.1, RP11-270C12.3, RP11-270F18.2, RP11-270L13.1, RP11-270M14.1, RP11-271C24.3, RP11-271K11.1, RP11-271K11.5, RP11-271K11.6, RP11-272G22.1, RP11-272G22.2, RP11-272G22.3, RP11-272J7.6, RP11-272L13.2, RP11-272L13.4, RP11-272M24.2, RP11-272P10.3, RP11-273P3.1, RP11-274B18.3, RP11-274B21.1, RP11-274B21.12, RP11-274B21.13, RP11-274B21.2, RP11-274B21.3, RP11-274B21.4,
RP11-274B21.5, RP11-274E6.1, RP11-274E7.1, RP11-274E7.2, RP11-274J15.2, RP11-281B1.2, RP11-281H11.2, RP11-281J9.1, RP11-281O15.2, RP11-281O15.5, RP11-281O15.7, RP11-281P11.1, RP11-282M16.1, RP11-282M24.1, RP11-283C24.2, RP11-284B18.3, RP11-284H12.1, RP11-284L19.1, RP11-285A15.1, RP11-285M22.2, RP11-286B5.1, RP11-286H14.1, RP11-286H14.2, RP11-286H14.4, RP11-286N22.8,
RP11-287D1.3, RP11-287F9.1, RP11-287J9.1, RP11-288C17.1, RP11-288C17.3, RP11-288D15.1, RP11-288E14.2, RP11-288G3.3, RP11-288G3.4, RP11-288H12.3, RP11-288K12.1, RP11-289A15.1, RP11-289E15.1, RP11-289I10.2, RP11-289I10.3, RP11-289K10.1, RP11-28B23.1, RP11-28O3.1, RP11-28P17.3, RP11-290D2.5, RP11-290H9.2, RP11-290I21.2, RP11-290L1.4, RP11-290L1.6, RP11-290L1.7,
RP11-290L7.3, RP11-290L7.5, RP11-290O12.1, RP11-290P14.2, RP11-291C6.1, RP11-291H24.1, RP11-291L19.1, RP11-291L22.9, RP11-291O7.1, RP11-292B8.2, RP11-292I17.1, RP11-292K15.1, RP11-292K15.2, RP11-293A21.2, RP11-293B20.2, RP11-293B7.1, RP11-293D9.2, RP11-293F5.8, RP11-293G6__B.8, RP11-293I14.2, RP11-293K19.1, RP11-294C11.1, RP11-294C11.10, RP11-294C11.11, RP11-294C11.3,
RSPO3, WNT2B

Gene list: Pericryptal Fibroblastic sheath - Large Intestine
